NCI-H1792
Homo sapiens, Harmonizome dataset COSMIC Cell Line Gene Mutation Profiles

disease: adenocarcinoma (lung primary) (Cell Line Ontology, CLO_0008019)

Set type: cell line
Association: gene-cell line associations by mutation of gene in cell line
Measurement: gene mutation by data aggregation

Genes (364):
ABCA5, ABCB1, ACAN, ACE, ACTR3B, ADAD1, ADAMTS12, ADAMTS3, ADAMTSL1, ADAMTSL4, ADCY3, ADGRB3, ADGRL3, AK5, AMY1C, ANKIB1, ANKRD23, ANKRD35, ANKRD36, ANKS6, ANO1, AP1G2, APOB, ARHGAP33, ARHGEF10L,
ARID1B, ARRB2, ARSB, ATP11C, ATP13A1, ATP5ME, AUTS2, BBS5, C5, CACNB2, CAMK1, CAPN15, CASP12, CASS4, CC2D1B, CCDC88C, CCL1, CCNT2, CCT2, CD163L1, CD300LF, CDH20, CDH9, CDK17, CDKL1,
CDKN2A, CELA3B, CELF3, CEMIP, CENPE, CEP350, CER1, CGB8, CHD2, CHD5, CHRM3, CLCA1, CLEC16A, CLOCK, CLXN, CNDP1, CNTNAP1, CNTNAP2, COL10A1, COL11A2, COL12A1, COL17A1, COL19A1, COLGALT2, CPA2,
CPNE2, CPS1, CREB5, CRNN, CROCC, CSMD2, CSNK2A1, CTBP1, CYLD, CYP2A6, CYP2C19, D2HGDH, DCAF15, DCHS2, DDRGK1, DECR2, DHX16, DIO1, DKK1, DMAC2L, DMAP1, DMGDH, DMTF1, DNAH14, DNAH3,
DNAH6, DNAH7, DNASE2B, DNMT3B, DOCK1, DTHD1, ECM1, EIF3F, ELAC2, EP400, ERBB3, ERCC6, ERICH6B, ERN1, EYA2, F5, FAM153B, FAM170A, FAM171A1, FASTKD4, FAT2, FGA, FHL2, FLNA, FRG1,
FSCN3, FTSJ1, FZD8, GATA3, GDI2, GIMAP4, GNAL, GNL3L, GOLIM4, GPA33, GPR4, GPR78, GPRC6A, GRM1, GTF3C4, H2AJ, HERC2, HMG20B, HMGXB3, HSD17B13, HSD17B2, HTR3A, HYDIN, IGLL1, INVS,
IRAG1, IRF8, ITGA8, ITIH1, ITPKB, JARID2, JCAD, KCNA5, KCNH2, KCTD17, KCTD3, KDM4C, KEAP1, KIAA0319, KIAA1755, KIF11, KIF14, KIF21B, KIR3DL1, KLK3, KLK9, KRAS, KRT8P11, KRTAP10-12, KRTAP21-1,
KRTAP8-1, KRTAP9-6, LAMA1, LHCGR, LILRA3, LILRA4, LIPC, LONP1, LPAR2, LPL, LRBA, LRFN5, LRIG3, LRP1B, LRP5, LRRC53, LRRN2, LSR, LUC7L, LY9, MACF1, MAMDC2, MAN2A1, MANEA, MAP1A,
MCF2, MEGF10, MFSD6, MINAR1, MLH1, MRAP2, MRPL52, MTA3, MTCL2, MTOR, MUC4, MUC5AC, MUC5B, MYH1, MYO10, MYOF, NAE1, NAV3, NCOA1, NECAB2, NEK5, NLGN1, NLRP1, NLRP5, NPFFR2,
NPHP3, NPNT, NR2F2, NRG3, NRIP2, NSUN5P2, NTN1, NUCB1, NUP58, NUP88, NVL, OBSCN, OGFOD2, OR4A5, OR6K2, OR6Y1, OTUD4P1, OTUD7A, OXCT1, PAPOLB, PARP2, PCDH15, PCDHA8, PCK1, PDE10A,
PDGFRA, PDPR, PDSS2, PDZK1, PEX13, PHKB, PIGO, PIP4K2A, PLEKHS1, PLXNC1, PPP1R9A, PRDM11, PRDM16, PRG2, PRKAR2B, PRKD2, PRPF8, PRSS23, PTGR3, PTPRS, RANGAP1, RASAL1, RASGEF1C, RBM38, REG3G,
RGL2, RIMKLB, RNF150, RNF17, RNF25, RPS6KA6, RUNDC1, RYR2, SACS, SCN3A, SEMA3D, SEMA5A, SESTD1, SETBP1, SFTPC, SH3BGR, SH3GL3, SI, SIK1, SLC10A4, SLC12A7, SLC16A6, SLC38A8, SLC45A2, SLC7A6,
SLIT3, SMUG1, SNX13, SOS2, SPG11, SPON2, SPTBN5, SRRM2, SS18, STK10, SUPT3H, TBC1D10B, TBC1D24, TBCD, TBL2, TBX19, TEKT5, TENM4, TESPA1, TET3, TG, THRSP, TLN2, TLNRD1, TLR4,
TMEM255A, TMEM63A, TOP2B, TP53, TPM2, TPTE2, TRIM49, TRIM50, TRPC5, TRRAP, TSEN34, TSHZ1, TTC38, TTN, TULP3, UBR4, UGT1A7, UNC79, USP20, USP44, VCAN, VCF2, VRK3, VSTM2A, WDR11,
ZBTB20, ZGPAT, ZNF140, ZNF275, ZNF347, ZNF493, ZNF665, ZNF676, ZNF687, ZNF710, ZNF729, ZNF800, ZNF90, ZSCAN23
